negative regulation of synaptic transmission, glutamatergic
Homo sapiens, Harmonizome dataset GO Biological Process Annotations 2015

Any process that stops, prevents, or reduces the frequency, rate or extent of glutamatergic synaptic transmission, the process of communication from a neuron to another neuron across a synapse using the neurotransmitter glutamate. (Gene Ontology, GO_0051967)

Link: http://amigo.geneontology.org/amigo/term/GO:0051967
Set type: biological process

Genes (10):
ADORA1, ATAD1, DRD2, GRIK1, GRIK2, GRIK3, HTR1B, HTR2A, NPY2R, PLA2G6
